# olfactory bulb interneuron differentiation

Organism: Canis lupus familiaris
Source: Gene Ontology annotations
Aspect: biological process
Evidence codes: IEA electronic annotation

The process in which a neuroblast acquires specialized features of an interneuron residing in the olfactory bulb.

Genes annotated directly (1):
- ERBB4 (erb-b2 receptor tyrosine kinase 4): involved in, IEA

Further genes annotated to more specific terms (1):
WNT5A

Identifier: GO:0021889
Parent terms: is a central nervous system neuron differentiation; part of olfactory bulb development
Child terms with annotated genes: olfactory bulb interneuron development (1)
